# cytoplasmic translational initiation

Organism: Mus musculus
Source: Gene Ontology annotations
Aspect: biological process
Evidence codes: IBA biological aspect of ancestor; IEA electronic annotation; ISO sequence orthology; ISS sequence or structural similarity

The process preceding formation of the peptide bond between the first two amino acids of a protein in the cytoplasm. This includes the formation of a complex of the ribosome, mRNA or circRNA, and an initiation complex that contains the first aminoacyl-tRNA.

Genes annotated directly (15):
- Eif2b1 (eukaryotic translation initiation factor 2B, subunit alpha): involved in, IEA; ISO; ISS PMID:27023709
- Eif3i (eukaryotic translation initiation factor 3, subunit I): involved in, IBA; IEA
- Eif2b3 (eukaryotic translation initiation factor 2B, subunit 3): involved in, IBA; IEA; ISO
- Eif2s3x (eukaryotic translation initiation factor 2, subunit 3, structural gene X-linked): involved in, ISS PMID:31836389
- Fbxo4 (F-box protein 4): acts upstream of or within, ISO
- Gsk3b (glycogen synthase kinase 3 beta): acts upstream of or within, ISO
- Eif2b2 (eukaryotic translation initiation factor 2B, subunit 2 beta): involved in, IEA; ISO; ISS PMID:27023709
- Eif4a1 (eukaryotic translation initiation factor 4A1): involved in, IBA; IEA; ISO
- Eif4a2 (eukaryotic translation initiation factor 4A2): involved in, IBA
- Eif2b4 (eukaryotic translation initiation factor 2B, subunit 4 delta): involved in, IBA; IEA; ISO; ISS PMID:27023709
- Eif2s3y (eukaryotic translation initiation factor 2, subunit 3, structural gene Y-linked): involved in, ISO
- Fxr1 (FMR1 autosomal homolog 1): acts upstream of or within, ISO
- Eif2b5 (eukaryotic translation initiation factor 2B, subunit 5 epsilon): involved in, IEA; ISO; ISS PMID:27023709
- Eif2s2 (eukaryotic translation initiation factor 2 subunit 2 beta): involved in, IEA; ISO; ISS PMID:31836389
- Eif3m (eukaryotic translation initiation factor 3, subunit M): involved in, IBA; IEA

Genes annotated directly: involved in, IEA (12):
Eif3a Eif3b Eif3c Eif3d Eif3e Eif3f Eif3g Eif3h Eif3j1 Eif3j2 Eif3k Eif3l

Further genes annotated to more specific terms (13):
Denr Dhx29 Eif2d Eif4ebp1 Eif5 Mcts1 Mcts2 Mif4gd Mtif2 Ncbp1 Ncbp2 Rbm4 Slbp

Identifier: GO:0002183
Parent terms: is a translational initiation; part of cytoplasmic translation
Child terms with annotated genes: formation of translation preinitiation complex (8); formation of cytoplasmic translation initiation complex (15); translation reinitiation (4); cap-independent translational initiation (2); cap-dependent translational initiation (5)
